# DNA replication preinitiation complex assembly (GO:0071163)

Organism: Homo sapiens
Source: miEAA, GO Annotations indirect mature

microRNAs (67):
- hsa-miR-1228-3p
- hsa-miR-1271-3p
- hsa-miR-132-3p
- hsa-miR-1343-3p
- hsa-miR-186-5p
- hsa-miR-193b-3p
- hsa-miR-1976
- hsa-miR-20a-5p
- hsa-miR-2110
- hsa-miR-212-3p
- hsa-miR-23a-5p
- hsa-miR-23b-5p
- hsa-miR-2681-3p
- hsa-miR-26b-5p
- hsa-miR-3133
- hsa-miR-3153
- hsa-miR-324-5p
- hsa-miR-325
- hsa-miR-3681-5p
- hsa-miR-3689d
- hsa-miR-377-3p
- hsa-miR-3926
- hsa-miR-421
- hsa-miR-4271
- hsa-miR-4279
- hsa-miR-4282
- hsa-miR-4476
- hsa-miR-4493
- hsa-miR-449a
- hsa-miR-449b-5p
- hsa-miR-4511
- hsa-miR-4667-5p
- hsa-miR-4700-5p
- hsa-miR-4709-5p
- hsa-miR-4722-3p
- hsa-miR-4725-3p
- hsa-miR-4731-5p
- hsa-miR-4753-5p
- hsa-miR-513c-5p
- hsa-miR-514b-5p
- hsa-miR-520g-3p
- hsa-miR-520h
- hsa-miR-545-5p
- hsa-miR-550a-3-5p
- hsa-miR-550a-5p
- hsa-miR-550b-2-5p
- hsa-miR-5571-5p
- hsa-miR-660-3p
- hsa-miR-6727-3p
- hsa-miR-6733-5p
- hsa-miR-6739-5p
- hsa-miR-6742-3p
- hsa-miR-6747-3p
- hsa-miR-6778-3p
- hsa-miR-6780b-5p
- hsa-miR-6783-3p
- hsa-miR-6791-3p
- hsa-miR-6829-3p
- hsa-miR-6836-3p
- hsa-miR-6849-5p
- hsa-miR-6851-5p
- hsa-miR-6852-5p
- hsa-miR-6876-5p
- hsa-miR-7847-3p
- hsa-miR-8089
- hsa-miR-939-3p
- hsa-miR-96-3p
